# propanoate transmembrane transport

Organism: Canis lupus familiaris
Source: Gene Ontology annotations
Aspect: biological process
Evidence codes: IBA biological aspect of ancestor; IEA electronic annotation

The directed movement of propionate into, out of or within a cell, or between cells, by means of some agent such as a transporter or pore.

Genes annotated directly (1):
- SLC5A8 (solute carrier family 5 member 8): involved in, IBA; IEA

Identifier: GO:0015730
Synonyms: propionate transport
Parent terms: is a short-chain fatty acid transmembrane transport
